Organism: Homo sapiens
Source: MSigDB 2026.2.Hs, GO biological process

Members (31):
- SUPV3L1 (Suv3 like RNA helicase)
- TRMT5 (tRNA methyltransferase 5)
- METTL8 (methyltransferase 8, tRNA N3-cytidine)
- PNPT1 (polyribonucleotide nucleotidyltransferase 1)
- TRIT1 (tRNA isopentenyltransferase 1)
- TRUB2 (TruB pseudouridine synthase family member 2)
- YRDC (yrdC N6-threonylcarbamoyltransferase domain containing)
- MTO1 (mitochondrial tRNA translation optimization 1)
- FASTKD1 (FASTK mitochondrial RNA regulator 1)
- TRMT61B (tRNA methyltransferase 61B)
- FASTKD3 (FASTK mitochondrial RNA regulator 3)
- MTPAP (mitochondrial poly(A) polymerase)
- TRNT1 (tRNA nucleotidyl transferase 1)
- FASTK (Fas activated serine/threonine kinase)
- SLIRP (SRA stem-loop interacting RNA binding protein)
- CDK5RAP1 (CDK5RAP1 mitochondrial tRNA methylthiotransferase)
- OSGEPL1 (O-sialoglycoprotein endopeptidase like 1)
- FASTKD4 (FASTK mitochondrial RNA regulator 4)
- PRORP (protein only RNase P catalytic subunit)
- PUS1 (pseudouridine synthase 1)
- HSD17B10 (hydroxysteroid 17-beta dehydrogenase 10)
- TRMT10C (tRNA methyltransferase 10C, mitochondrial RNase P subunit)
- TRMU (tRNA mitochondrial 2-thiouridylase)
- GTPBP3 (GTP binding protein 3, mitochondrial)
- RPUSD4 (RNA pseudouridine synthase D4)
- FASTKD5 (FASTK mitochondrial RNA regulator 5)
- ANGEL1 (angel homolog 1)
- ANGEL2 (angel homolog 2)
- ELAC2 (elaC ribonuclease Z 2)
- LRPPRC (leucine rich pentatricopeptide repeat containing)
- FASTKD2 (FASTK mitochondrial RNA regulator 2)

Set: GOBP_MITOCHONDRIAL_RNA_PROCESSING
mitochondrial RNA processing
Exact source: GO:0000963
